spindle cell thymoma
Homo sapiens, Harmonizome dataset DISEASES Text-mining Gene-Disease Association Evidence Scores

Set type: disease
Association: gene-disease associations from automated text-mining of biomedical literature
Measurement: association by text-mining

Genes (19):
- ACOT13 (acyl-CoA thioesterase 13)
- CD5 (CD5 molecule)
- FSCN3 (fascin actin-bundling protein 3)
- FSCN2 (fascin actin-bundling protein 2, retinal)
- BCL2 (BCL2 apoptosis regulator)
- CD99 (CD99 molecule (Xg blood group))
- FSCN1 (fascin actin-bundling protein 1)
- CD58 (CD58 molecule)
- PAX8 (paired box 8)
- EPOR (erythropoietin receptor)
- PTGER4 (prostaglandin E receptor 4)
- CALB2 (calbindin 2)
- KRT5 (keratin 5)
- LCK (LCK proto-oncogene, Src family tyrosine kinase)
- CD34 (CD34 molecule)
- CHGA (chromogranin A)
- POMC (proopiomelanocortin)
- SYP (synaptophysin)
- VCAM1 (vascular cell adhesion molecule 1)
